# negative regulation of response to gamma radiation

Organism: Mus musculus
Source: Gene Ontology annotations
Aspect: biological process
Evidence codes: IEA electronic annotation; ISO sequence orthology

Any process that stops, prevents or reduces the frequency, rate or extent of response to gamma radiation.

Genes annotated directly (1):
- Prkdc (protein kinase, DNA activated, catalytic polypeptide): involved in, ISO; IEA

Identifier: GO:2001229
Parent terms: is a negative regulation of response to stimulus; is a regulation of response to gamma radiation
Regulates: negatively regulates response to gamma radiation
